Structure: whole organism (part 11 of 26)
Species: Danio rerio
Database: Alliance of Genome Resources curated wild-type expression
Description: Anatomical structure that is an individual member of Danio rerio.
Identifier: ZFA:0001094
Synonyms: multi-cellular organism
Parent terms: is a anatomical structure
Child terms with annotated genes: male organism (1486); female organism (1711); compound organ (8916); embryonic structure (3546); organism subdivision (6641); anatomical system (9646); portion of organism substance (351); cell (3033)
Aspect: zebrafish anatomy
Further genes annotated only to more specific terms: 4514

Genes expressed here, continued:
- mybpc2a: (Larval:Day 5, RT-PCR) PMID:36827861; (Larval:Protruding-mouth, RT-PCR) PMID:33789631; 1 more
- slco1f1: (Blastula:128-cell, RNA in situ); (Cleavage:32-cell, RNA in situ); 32 more
- crybb1l3: (Larval:Day 5, RT-PCR) PMID:38311285
- lmx1ba: (Larval:Protruding-mouth, RT-PCR) PMID:36659918
- pcbp2: (Cleavage:16-cell, RNA in situ) PMID:32007595; (Blastula:128-cell, RT-PCR) PMID:17490614; 14 more
- tbl3: (Gastrula:Bud, RNA in situ); (Blastula:1k-cell, RNA in situ); 35 more
- gnpat2 (glyceronephosphate O-acyltransferase 2): (Pharyngula:Prim-25, RT-PCR) PMID:24552713; (Larval:Protruding-mouth, RT-PCR) PMID:24552713; 5 more
- tma16 (translation machinery associated 16 homolog): (Pharyngula:Prim-5, RNA in situ); (Cleavage:16-cell, RNA in situ); 32 more
- icn: (Gastrula:Bud, RT-PCR) PMID:31546038; (Larval:Protruding-mouth, RT-PCR) PMID:31546038; 2 more
- ifi27.3: (Larval:Day 5, RT-PCR) PMID:41588186
- eve1: (Segmentation:10-13 somites, RT-PCR) PMID:26056731; (Gastrula:Shield, RNA in situ) PMID:22595677; 50 more
- ela2l (elastase 2 like): (Larval:Day 4, RT-PCR) PMID:16079152
- mir196b: (Gastrula:Bud, RT-PCR) PMID:21787766; (Pharyngula:Prim-5, RT-PCR) PMID:21787766
- rbm41: (Gastrula:75%-epiboly, RNA in situ); (Cleavage:16-cell, RNA in situ); 32 more
- smc3: (Blastula:512-cell, western) PMID:17567667; (Blastula:High, western) PMID:17567667; 5 more
- slitrk2: (Larval:Days 21-29, RT-PCR) PMID:24123428; (Larval:Day 4, RT-PCR) PMID:24123428; 10 more
- myom1a: (Segmentation:10-13 somites, RT-PCR) PMID:31644553; (Segmentation:20-25 somites, RT-PCR) PMID:31644553; 2 more
- kif7: (Segmentation:5-9 somites, RNA in situ) PMID:32738303; (Segmentation:14-19 somites, western) PMID:24339784; 2 more
- mki67: (Gastrula:Bud, RNA in situ); (Segmentation:1-4 somites, RNA in situ); 7 more
- elavl2: (Segmentation:1-4 somites, RNA in situ); (Pharyngula:Prim-5, RT-PCR) PMID:21337467; 14 more
- flot2a: (Blastula:Dome, RT-PCR) PMID:15690489; (Cleavage:16-cell, RT-PCR) PMID:15690489; 24 more
- acod1 (aconitate decarboxylase 1): (Adult, RT-PCR) PMID:31348603; (Larval:Day 4, RT-PCR) PMID:31348603; 4 more
- cd59a (CD59 molecule (CD59 blood group) a): (Blastula:Oblong, RT-PCR) PMID:23707788; (Blastula:High, RT-PCR) PMID:23707788; 11 more
- oip5-as1 (oip5 antisense RNA 1): (Zygote:1-cell, RT-PCR) PMID:30011017; (Cleavage:16-cell, RNA in situ) PMID:30011017; 10 more
- mt-ty: (Pharyngula:Prim-5, expression assay) PMID:29486245
- fas: (Larval:Protruding-mouth, RT-PCR) PMID:31806011; (Larval:Protruding-mouth, RT-PCR) PMID:25071022; 18 more
- kcnk10a: (Juvenile:Days 45-89, RT-PCR) PMID:29074372; (Juvenile:Days 30-44, RT-PCR) PMID:29074372; 1 more
- fut9b.1: (Segmentation:10-13 somites, RT-PCR) PMID:21425872; (Hatching:Long-pec, RT-PCR) PMID:21425872; 3 more
- casq2: (Larval:Day 4, RT-PCR) PMID:24760771
- ndnl2: (Gastrula:Germ-ring, RNA in situ); (Hatching:Long-pec, RNA in situ); 32 more
- im:7158535: (Gastrula:90%-epiboly, RNA in situ); (Cleavage:4-cell, RNA in situ); 32 more
- six3b: (Segmentation:1-4 somites, RT-PCR) PMID:32702011; (Gastrula:Bud, RNA in situ) PMID:24865967; 2 more
- piwil2: (Pharyngula:High-pec, RNA in situ); (Segmentation:14-19 somites, RNA in situ); 61 more
- zranb2 (zinc finger, RAN-binding domain containing 2): (Cleavage:32-cell, RT-PCR) PMID:26740623; (Hatching:Pec-fin, RT-PCR) PMID:26740623; 38 more
- pmela: (Larval:Protruding-mouth, RT-PCR) PMID:30561643; (Larval:Protruding-mouth, RT-PCR) PMID:37833870; 2 more
- clcc1: (Pharyngula:Prim-5, RNA in situ) PMID:30157172
- stx2a: (Hatching:Pec-fin, RNA in situ); (Blastula:Dome, RNA in situ); 32 more
- hsd11b1la (hydroxysteroid 11-beta dehydrogenase 1 like a): (Adult, RT-PCR) PMID:31669651
- tlcd3ba: (Segmentation:1-4 somites, RT-PCR) PMID:22566537; (Blastula:High, RT-PCR) PMID:22566537; 25 more
- hyou1: (Adult, RT-PCR) PMID:16882884
- ythdf2: (Gastrula:75%-epiboly, RNA in situ) PMID:28192787; (Zygote:1-cell, RNA in situ) PMID:28192787; 3 more
- dolpp1: (Blastula:256-cell, RNA in situ); (Hatching:Pec-fin, RNA in situ); 32 more
- ackr4b: (Segmentation:20-25 somites, RT-PCR) PMID:19022503; (Cleavage:16-cell, RT-PCR) PMID:19022503; 41 more
- edem1: (Larval:Days 7-13, RT-PCR) PMID:30718751; (Hatching:Pec-fin, RT-PCR) PMID:27851892; 5 more
- axin1: (Larval:Protruding-mouth, RT-PCR) PMID:35986567; (Cleavage:8-cell, RT-PCR) PMID:25335865; 4 more
- baxa: (Larval:Day 4, RT-PCR) PMID:19704416; (Larval:Day 4, RT-PCR) PMID:34572426; 95 more
- glra4b: (Gastrula:50%-epiboly, RT-PCR) PMID:30323738; (Hatching:Long-pec, RT-PCR) PMID:31048868; 43 more
- sfpq: (Blastula:512-cell, RT-PCR) PMID:17393485; (Blastula:512-cell, RNA in situ) PMID:17393485; 89 more
- slitrk3a: (Larval:Days 14-20, RT-PCR) PMID:24123428; (Larval:Days 7-13, RT-PCR) PMID:24123428; 14 more
- ly86: (Larval:Day 6, RT-PCR) PMID:25681741; (Cleavage:64-cell, RT-PCR) PMID:25681741; 31 more
- im:6901707: (Segmentation:20-25 somites, RNA in situ); (Gastrula:Shield, RNA in situ); 32 more
- lifra: (Gastrula:50%-epiboly, RNA in situ); (Hatching:Long-pec, RNA in situ); 34 more
- rpe: (Larval:Day 5, RT-PCR) PMID:41533692
- cdc14aa: (Pharyngula:High-pec, RNA in situ); (Blastula:1k-cell, RNA in situ) PMID:23027426; 7 more
- sult1st3: (Hatching:Long-pec, RT-PCR) PMID:16045754; (Pharyngula:Prim-25, RT-PCR) PMID:16045754; 42 more
- hoxa9b: (Hatching:Long-pec, RNA in situ) PMID:22619390; (Pharyngula:Prim-5, RNA in situ) PMID:22619390; 3 more
- cts12: (Larval:Protruding-mouth, RT-PCR) PMID:40429749
- stx3b (syntaxin 3b): (Pharyngula:Prim-5, RNA in situ); (Segmentation:26+ somites, RNA in situ); 3 more
- pxk: (Segmentation:10-13 somites, RNA in situ); (Hatching:Long-pec, RNA in situ); 32 more
- gpc1a: (Segmentation:10-13 somites, RT-PCR) PMID:24244720; (Segmentation:20-25 somites, RT-PCR) PMID:24244720; 9 more
- twist1a: (Adult, RT-PCR) PMID:33061816; (Gastrula:50%-epiboly, RT-PCR) PMID:17929053; 79 more
- lzts2a: (Segmentation:10-13 somites, RNA in situ) PMID:22057270; (Zygote:1-cell, RNA in situ) PMID:22057270; 1 more
- fam177a1a: (Blastula:Dome, RNA in situ); (Segmentation:1-4 somites, RNA in situ); 33 more
- fzd4: (Larval:Day 5, RT-PCR) PMID:23764775
- foxo4: (Larval:Day 4, RT-PCR) PMID:37240290; (Segmentation:14-19 somites, RNA in situ) PMID:28154937; 1 more
- glod4: (Pharyngula:Prim-25, RNA in situ); (Pharyngula:High-pec, RNA in situ); 32 more
- cxcl8a: (Blastula:30%-epiboly, RT-PCR) PMID:19941893; (Larval:Day 6, RT-PCR) PMID:19941893; 69 more
- cyp11c1: (Segmentation:1-4 somites, RT-PCR) PMID:18077507; (Larval:Day 6, RT-PCR) PMID:18077507; 29 more
- nr1h4: (Larval:Days 7-13, RT-PCR) PMID:34301599
- dctd: (Cleavage:8-cell, RNA in situ); (Gastrula:75%-epiboly, RNA in situ); 32 more
- ehd2b (EH domain containing 2b): (Juvenile:Days 30-44, RNA-seq) PMID:40649845; (Larval:Protruding-mouth, RT-PCR) PMID:34820962
- tle2a: (Gastrula:Bud, RNA in situ); (Segmentation:5-9 somites, RNA in situ); 32 more
- psmc2: (Gastrula:Germ-ring, RNA in situ); (Hatching:Long-pec, RNA in situ); 32 more
- asah1b: (Pharyngula:Prim-5, RNA in situ); (Cleavage:64-cell, RNA in situ); 33 more
- agtpbp1: (Hatching:Long-pec, RT-PCR) PMID:24022483; (Gastrula:75%-epiboly, RT-PCR) PMID:24022483; 31 more
- wu:fb39a06: (Gastrula:Bud, RNA in situ)
- ezh2: (Pharyngula:Prim-5, RNA in situ) PMID:27145952; (Pharyngula:Prim-5, RNA in situ) PMID:28887218; 41 more
- tefa: (Adult, RT-PCR) PMID:9434145; (Zygote:1-cell, RT-PCR) PMID:9434145; 7 more
- cskmt: (Blastula:512-cell, RNA in situ); (Pharyngula:Prim-25, RNA in situ); 32 more
- ginm1 (glycoprotein integral membrane 1): (Gastrula:Shield, RNA in situ); (Pharyngula:Prim-25, RNA in situ); 32 more
- ghsra: (Hatching:Long-pec, RT-PCR) PMID:24928276; (Pharyngula:High-pec, RT-PCR) PMID:24928276; 6 more
- chs2: (Adult, RT-PCR) PMID:25772447
- adrb2a: (Pharyngula:High-pec, RT-PCR) PMID:21490253; (Cleavage:64-cell, RT-PCR) PMID:21490253; 46 more
- xpnpep3 (X-prolyl aminopeptidase 3, mitochondrial): (Segmentation:5-9 somites, RT-PCR) PMID:20179356
- khdrbs3: (Zygote:1-cell, RNA in situ) PMID:29354154; (Blastula:1k-cell, RNA in situ) PMID:29354154; 3 more
- cerkl: (Segmentation:20-25 somites, RT-PCR) PMID:23671706; (Larval:Day 6, RT-PCR) PMID:23671706; 17 more
- muc5.1: (Larval:Day 6, RT-PCR) PMID:22563081
- ercc4: (Larval:Day 4, RT-PCR) PMID:33514542
- gstp1.1 (glutathione S-transferase pi 1.1): (Segmentation:5-9 somites, mass spec) PMID:29361160; (Larval:Day 6, mass spec) PMID:29361160; 24 more
- snip1 (Smad nuclear interacting protein): (Cleavage:2-cell, RNA in situ); (Segmentation:20-25 somites, RNA in situ); 32 more
- insm1a (INSM transcriptional repressor 1a): (Blastula:High, RT-PCR) PMID:16487754; (Hatching:Long-pec, RT-PCR) PMID:16487754; 29 more
- rhocb: (Adult, RT-PCR) PMID:15894457; (Blastula:30%-epiboly, RT-PCR) PMID:15894457
- ptdss1a: (Gastrula:Bud, RNA in situ); (Cleavage:32-cell, RNA in situ); 32 more
- dync1li2: (Cleavage:32-cell, RNA in situ); (Hatching:Pec-fin, RNA in situ); 41 more
- mcu: (Hatching:Long-pec, RT-PCR) PMID:27859782; (Cleavage:4-cell, RT-PCR) PMID:27859782; 4 more
- lratb.1: (Blastula:Sphere, RT-PCR) PMID:17490614; (Blastula:30%-epiboly, RNA in situ) PMID:17098734; 1 more
- krt1-11b: (Larval:Day 4, RT-PCR) PMID:17961207
- irgg1: (Pharyngula:Prim-5, RT-PCR) PMID:19779068
- plin6: (Larval:Day 4, RT-PCR) PMID:28244868; (Larval:Days 7-13, RT-PCR) PMID:28244868; 3 more
- znf45l: (Gastrula:Shield, RNA in situ); (Blastula:128-cell, RNA in situ); 36 more
- ehmt2: (Zygote:1-cell, RNA in situ) PMID:19946145; (Cleavage:2-cell, RNA in situ) PMID:18231586; 14 more
- tll1: (Gastrula:Germ-ring, RT-PCR) PMID:16824737; (Blastula:30%-epiboly, RT-PCR) PMID:16824737; 6 more
- p2rx4b (purinergic receptor P2X, ligand-gated ion channel, 4b): (Adult, RT-PCR) PMID:33061816
- bap1: (Segmentation:20-25 somites, RNA in situ); (Pharyngula:Prim-15, RNA in situ); 33 more
- tmem35a: (Gastrula:Shield, RNA in situ); (Segmentation:10-13 somites, RNA in situ); 32 more
- dnm2a: (Pharyngula:Prim-5, RT-PCR) PMID:23418470; (Blastula:1k-cell, RT-PCR) PMID:23418470; 28 more
- zgc:92606: (Blastula:Sphere, RNA in situ); (Gastrula:90%-epiboly, RNA in situ); 32 more
- serpinb1: (Gastrula:50%-epiboly, RNA in situ); (Segmentation:10-13 somites, RNA in situ); 8 more
- arhgef7b: (Segmentation:10-13 somites, RT-PCR) PMID:20405038; (Segmentation:26+ somites, RNA in situ) PMID:17573532; 35 more
- mgat5: (Segmentation:10-13 somites, RNA in situ) PMID:27795824; (Cleavage:4-cell, RNA in situ) PMID:27795824
- b4galt1: (Segmentation:10-13 somites, RT-PCR) PMID:16904099; (Segmentation:20-25 somites, RNA in situ) PMID:16904099; 3 more
- prnpb: (Blastula:256-cell, RNA in situ) PMID:19278297; (Gastrula:Shield, western) PMID:19278297
- abcc1: (Segmentation:14-19 somites, RT-PCR) PMID:20842442; (Larval:Day 5, RT-PCR) PMID:20842442; 36 more
- hist1h2a3 (histone cluster 1 H2A family member 3): (Segmentation:5-9 somites, RT-PCR) PMID:31336107; (Larval:Protruding-mouth, RT-PCR) PMID:31336107; 6 more
- si:ch211-141e20.2: (Segmentation:14-19 somites, RNA in situ); (Gastrula:50%-epiboly, RNA in situ); 32 more
- prph2a: (Larval:Day 5, RT-PCR) PMID:17416673; (Larval:Protruding-mouth, RT-PCR) PMID:40429749; 1 more
- rbm42: (Cleavage:2-cell, RNA in situ); (Cleavage:8-cell, RNA in situ); 32 more
- cdh5: (Hatching:Long-pec, RT-PCR) PMID:31711643; (Larval:Protruding-mouth, RT-PCR) PMID:28598490; 6 more
- prss59.1: (Hatching:Long-pec, expression assay) PMID:27142762; (Segmentation:5-9 somites, RNA in situ); 5 more
- akap8l: (Segmentation:10-13 somites, RNA in situ); (Pharyngula:Prim-5, RNA in situ); 32 more
- znf971: (Pharyngula:High-pec, RNA in situ); (Pharyngula:Prim-25, RNA in situ); 32 more
- ddr2l: (Blastula:1k-cell, expression assay) PMID:23234507; (Segmentation:5-9 somites, expression assay) PMID:23234507; 27 more
- epas1b: (Cleavage:8-cell, RT-PCR) PMID:23461336; (Cleavage:8-cell, RT-PCR) PMID:16997637; 96 more
- trmu: (Adult, western) PMID:30916346
- ugt1b4: (Adult, RT-PCR) PMID:24728488
- ywhaz: (Cleavage:2-cell, RNA in situ) PMID:17127101; (Juvenile:Days 45-89, RT-PCR) PMID:29653226; 2 more
- crx: (Larval:Protruding-mouth, RT-PCR) PMID:19344499; (Larval:Protruding-mouth, RT-PCR) PMID:33105605; 5 more
- cacybp: (Gastrula:Bud, RNA in situ); (Gastrula:50%-epiboly, RNA in situ); 32 more
- tshbb: (Larval:Day 5, RT-PCR) PMID:34440752
- ice1: (Cleavage:64-cell, RNA in situ); (Gastrula:Germ-ring, RNA in situ); 32 more
- nrn1b: (Segmentation:20-25 somites, RNA in situ); (Zygote:1-cell, RNA in situ); 32 more
- scgn: (Hatching:Long-pec, RT-PCR) PMID:32156735; (Pharyngula:Prim-5, RT-PCR) PMID:32156735; 1 more
- tor1: (Cleavage:4-cell, RNA in situ); (Blastula:512-cell, RNA in situ); 34 more
- abcb4: (Hatching:Long-pec, RT-PCR) PMID:37674192; (Hatching:Long-pec, RT-PCR) PMID:31600704; 3 more
- cybc1 (cytochrome b-245 chaperone 1): (Cleavage:8-cell, RNA in situ); (Blastula:512-cell, RNA in situ); 32 more
- acads: (Blastula:High, RNA in situ); (Blastula:Sphere, RNA in situ); 32 more
- ino80e (INO80 complex subunit E): (Blastula:Dome, RT-PCR) PMID:22566537; (Segmentation:5-9 somites, RT-PCR) PMID:22566537; 23 more
- hspa13: (Larval:Protruding-mouth, RT-PCR) PMID:37239365
- c1d: (Pharyngula:Prim-5, RNA in situ); (Gastrula:90%-epiboly, RNA in situ); 32 more
- myod1: (Larval:Days 7-13, RT-PCR) PMID:39143337; (Segmentation:14-19 somites, RT-PCR) PMID:17699609; 21 more
- ugp2b: (Hatching:Long-pec, RNA in situ); (Pharyngula:Prim-5, RT-PCR) PMID:38803914; 1 more
- tnfrsf19: (Larval:Protruding-mouth, RT-PCR) PMID:37239365; (Larval:Protruding-mouth, western) PMID:22340501
- lnc.dancr: (Pharyngula:Prim-5, RT-PCR) PMID:41336739; (Segmentation:14-19 somites, RT-PCR) PMID:41336739; 3 more
- ypel3: (Blastula:256-cell, RT-PCR) PMID:22566537; (Gastrula:90%-epiboly, RT-PCR) PMID:22566537; 24 more
- zdhhc5a: (Blastula:Oblong, RT-PCR) PMID:27235108; (Cleavage:8-cell, RT-PCR) PMID:27235108; 18 more
- igfbp1b: (Pharyngula:High-pec, RT-PCR) PMID:18769480; (Pharyngula:Prim-15, RT-PCR) PMID:18769480; 15 more
- cc2d1a: (Gastrula:Bud, RNA in situ) PMID:33196317
- marchf5: (Zygote:1-cell, RNA in situ) PMID:31910335; (Gastrula:Shield, RNA in situ) PMID:31910335; 1 more
- grin2ab: (Larval:Day 4, RT-PCR) PMID:30199544; (Larval:Day 5, RT-PCR) PMID:30199544
- fank1: (Segmentation:26+ somites, RT-PCR) PMID:25139857
- chmp7: (Segmentation:1-4 somites, RNA in situ); (Segmentation:14-19 somites, RNA in situ); 42 more
- sox11b: (Segmentation:10-13 somites, RNA in situ) PMID:33061816; (Hatching:Long-pec, RT-PCR) PMID:33061816; 18 more
- csnk2a2a: (Pharyngula:Prim-5, RT-PCR) PMID:20878432
- wdr12: (Pharyngula:Prim-15, RT-PCR) PMID:29225165
- rbfox1l: (Larval:Protruding-mouth, RT-PCR) PMID:38374212
- bhlhe41: (Pharyngula:Prim-5, RT-PCR) PMID:19578937; (Gastrula:Shield, RT-PCR) PMID:19578937; 6 more
- sf3b4: (Hatching:Long-pec, RNA in situ); (Blastula:Oblong, RNA in situ); 33 more
- pfkma: (Larval:Day 5, RT-PCR) PMID:36829598
- brpf1: (Zygote:1-cell, RT-PCR) PMID:18469222; (Larval:Day 5, RT-PCR) PMID:18469222; 9 more
- b3glcta: (Zygote:1-cell, RT-PCR) PMID:28926587; (Gastrula:90%-epiboly, RT-PCR) PMID:28926587; 26 more
- ajuba (ajuba LIM protein): (Segmentation:5-9 somites, RNA in situ) PMID:22771034; (Segmentation:10-13 somites, RNA in situ) PMID:22771034; 1 more
- zbtb47a: (Larval:Protruding-mouth, RT-PCR) PMID:37239365
- rab23: (Pharyngula:Prim-5, RNA in situ); (Segmentation:10-13 somites, RNA in situ); 33 more
- nme3: (Cleavage:32-cell, RNA in situ); (Pharyngula:Prim-25, RNA in situ); 39 more
- ugt2a2: (Pharyngula:High-pec, RNA in situ); (Gastrula:Shield, RNA in situ); 34 more
- hoxb1a: (Pharyngula:Prim-5, RT-PCR) PMID:23554940; (Gastrula:75%-epiboly, RT-PCR) PMID:24422634
- idi1: (Cleavage:32-cell, RNA in situ); (Blastula:1k-cell, RNA in situ); 32 more
- adgra1b: (Pharyngula:High-pec, RT-PCR) PMID:25715737; (Hatching:Pec-fin, RT-PCR) PMID:25715737; 37 more
- lmln: (Larval:Day 4, RT-PCR) PMID:23422038; (Blastula:256-cell, western) PMID:23422038; 74 more
- slc38a2: (Larval:Protruding-mouth, RT-PCR) PMID:30995231
- mob4: (Cleavage:64-cell, RNA in situ) PMID:26891128; (Blastula:Sphere, RNA in situ) PMID:26891128; 5 more
- msraa: (Larval:Day 6, western) PMID:41022336; (Larval:Day 6, RT-PCR) PMID:41022336
- sb:eu423: (Blastula:Dome, RNA in situ); (Segmentation:14-19 somites, RNA in situ); 32 more
- mat1a: (Segmentation:1-4 somites, RT-PCR) PMID:22480165; (Segmentation:20-25 somites, RT-PCR) PMID:22480165; 14 more
- neil3: (Cleavage:16-cell, RNA in situ); (Gastrula:Germ-ring, RNA in situ); 32 more
- bmpr1aa: (Pharyngula:Prim-15, RT-PCR) PMID:16456708; (Segmentation:26+ somites, northern) PMID:9834197; 65 more
- psen2: (Gastrula:Germ-ring, RNA in situ); (Hatching:Pec-fin, RNA in situ); 40 more
- mir30e-2: (Pharyngula:Prim-5, RNA in situ) PMID:23755189; (Gastrula:75%-epiboly, RNA in situ) PMID:23755189; 1 more
- tdh2: (Larval:Day 6, RT-PCR) PMID:40784650
- si:ch211-127n13.3: (Cleavage:2-cell, RT-PCR) PMID:30011017
- gb:am422088: (Blastula:Sphere, RT-PCR) PMID:17490614; (Blastula:128-cell, RT-PCR) PMID:17490614
- cyp2x12: (Adult, RT-PCR) PMID:16631158
- ntn4: (Gastrula:75%-epiboly, immunohistochemistry) PMID:22179604; (Hatching:Long-pec, western) PMID:22179604; 9 more
- zdhhc18b (zDHHC palmitoyltransferase 18b): (Cleavage:16-cell, RT-PCR) PMID:27235108; (Blastula:30%-epiboly, RT-PCR) PMID:27235108; 14 more
- ccdc127b: (Gastrula:50%-epiboly, RNA in situ); (Blastula:High, RNA in situ); 32 more
- mt-tl2: (Pharyngula:Prim-5, expression assay) PMID:29486245
- rbl1: (Blastula:1k-cell, RT-PCR) PMID:16284195; (Cleavage:16-cell, RT-PCR) PMID:16284195; 4 more
- hspg2: (Blastula:1k-cell, immunohistochemistry) PMID:18426981; (Cleavage:64-cell, immunohistochemistry) PMID:18426981; 1 more
- k31: (Gastrula:50%-epiboly, RT-PCR) PMID:18366661; (Blastula:256-cell, RT-PCR) PMID:18366661; 35 more
- col28a2a (collagen, type XXVIII, alpha 2a): (Larval:Protruding-mouth, RT-PCR) PMID:26235539; (Hatching:Pec-fin, RT-PCR) PMID:26235539; 27 more
- exosc5: (Blastula:256-cell, mass spec) PMID:33600438; (Blastula:512-cell, mass spec) PMID:33600438; 1 more
- ifi30a: (Pharyngula:Prim-5, RT-PCR) PMID:19779068
- si:dkey-7i4.7: (Hatching:Long-pec, expression assay) PMID:29213239
- hdc (histidine decarboxylase): (Larval:Protruding-mouth, RT-PCR) PMID:38235293; (Larval:Protruding-mouth, RT-PCR) PMID:22522977; 3 more
- bacc1: (Pharyngula:Prim-25, RNA in situ); (Hatching:Pec-fin, RNA in situ); 32 more
- nfyc: (Blastula:512-cell, RT-PCR) PMID:19442608; (Gastrula:75%-epiboly, RT-PCR) PMID:19442608; 40 more
- tnfsf10l4 (tumor necrosis factor (ligand) superfamily, member 10 like 4): (Pharyngula:Prim-25, RNA in situ); (Blastula:256-cell, RNA in situ); 54 more
- tbx2b: (Pharyngula:Prim-25, RT-PCR) PMID:23441045; (Larval:Day 4, RT-PCR) PMID:34613771; 10 more
- tcnba: (Larval:Day 5, RT-PCR) PMID:36476416; (Larval:Day 5, RT-PCR) PMID:30237171; 4 more
- mkxa: (Larval:Protruding-mouth, RT-PCR) PMID:34816492; (Larval:Protruding-mouth, RT-PCR) PMID:20014404; 18 more
- crabp1b: (Pharyngula:Prim-5, RT-PCR) PMID:22619388; (Segmentation:10-13 somites, RT-PCR) PMID:22619388; 2 more
- e2f4: (Pharyngula:Prim-15, RNA in situ); (Blastula:High, RNA in situ); 32 more
- smarcal1: (Larval:Day 4, RT-PCR) PMID:20036229; (Pharyngula:Prim-5, RT-PCR) PMID:20036229; 10 more
- otud6b: (Larval:Protruding-mouth, RT-PCR) PMID:34183367; (Hatching:Pec-fin, RNA in situ); 33 more
- pax3a: (Hatching:Long-pec, RT-PCR) PMID:34435397; (Larval:Protruding-mouth, RT-PCR) PMID:34214631; 1 more
- sec61a1a: (Pharyngula:Prim-25, RNA in situ); (Blastula:30%-epiboly, RNA in situ); 10 more
- cxcl11.4: (Cleavage:16-cell, RT-PCR) PMID:18778789; (Gastrula:75%-epiboly, RT-PCR) PMID:18778789; 32 more
- mrap2b: (Larval:Protruding-mouth, RT-PCR) PMID:23869017; (Pharyngula:Prim-15, RT-PCR) PMID:23869017; 6 more
- lin7c: (Hatching:Long-pec, western) PMID:16109407; (Hatching:Long-pec, western) PMID:19759292; 1 more
- kif5ab: (Hatching:Pec-fin, RT-PCR) PMID:23684767; (Larval:Protruding-mouth, RT-PCR) PMID:23684767; 4 more
- sfrp1a: (Cleavage:4-cell, RNA in situ) PMID:16504595; (Cleavage:64-cell, RNA in situ) PMID:16504595; 19 more
- prps1a: (Blastula:30%-epiboly, RT-PCR) PMID:27425195; (Larval:Protruding-mouth, RT-PCR) PMID:27425195; 5 more
- mmp14a: (Juvenile:Days 30-44, RT-PCR) PMID:18423448; (Adult, RT-PCR) PMID:15994372; 31 more
- atoh7: (Larval:Protruding-mouth, RT-PCR) PMID:19344499; (Hatching:Long-pec, RT-PCR) PMID:19344499; 1 more
- parla: (Larval:Protruding-mouth, RT-PCR) PMID:22506991; (Larval:Days 7-13, RT-PCR) PMID:22506991; 11 more
- naa25: (Gastrula:90%-epiboly, RNA in situ); (Gastrula:75%-epiboly, RNA in situ); 32 more
- nr1d1: (Larval:Days 21-29, western) PMID:26607039; (Larval:Days 14-20, RT-PCR) PMID:26607039; 1 more
- me3: (Gastrula:Germ-ring, RNA in situ); (Gastrula:50%-epiboly, RNA in situ); 4 more
- tmed10: (Pharyngula:Prim-5, RNA in situ) PMID:37597605; (Pharyngula:Prim-5, RNA in situ); 7 more
- adora2aa: (Larval:Protruding-mouth, RT-PCR) PMID:23341106; (Adult, RT-PCR) PMID:26769247
- sptbn2: (Larval:Protruding-mouth, RT-PCR) PMID:29344929
- mir9-3: (Segmentation:26+ somites, expression assay) PMID:26673698; (Pharyngula:Prim-5, expression assay) PMID:26673698; 4 more
- ap2a1: (Blastula:1k-cell, RNA in situ) PMID:34480404; (Blastula:1k-cell, RNA in situ) PMID:22484487; 57 more
- rhoaa: (Adult, RT-PCR) PMID:15894457; (Larval:Day 5, RT-PCR) PMID:39506047
- mkxb: (Larval:Protruding-mouth, RT-PCR) PMID:34816492
- nsun4: (Gastrula:Shield, RNA in situ); (Cleavage:64-cell, RNA in situ); 32 more
- nkx6-2: (Pharyngula:Prim-15, RT-PCR) PMID:33449448
- hmox1a: (Larval:Protruding-mouth, RT-PCR) PMID:27671773; (Hatching:Long-pec, RNA-seq) PMID:35324428; 23 more
- slco1c1: (Pharyngula:Prim-25, RT-PCR) PMID:30448381; (Larval:Day 5, RT-PCR) PMID:30448381; 11 more
- bmp16: (Cleavage:4-cell, RT-PCR) PMID:26341094; (Larval:Day 4, RT-PCR) PMID:26341094; 38 more
- nkl.2: (Larval:Days 7-13, RT-PCR) PMID:25813149; (Pharyngula:Prim-15, RT-PCR) PMID:25813149; 11 more
- cyp27a3: (Larval:Protruding-mouth, RT-PCR) PMID:21887296; (Pharyngula:Prim-5, RT-PCR) PMID:21887296
- chpfa: (Cleavage:2-cell, RNA in situ) PMID:23703795; (Cleavage:4-cell, RNA in situ) PMID:23703795
- vtg3: (Larval:Protruding-mouth, RT-PCR) PMID:24223173; (Hatching:Long-pec, RT-PCR) PMID:24223173; 3 more
- ern2: (Larval:Day 5, RT-PCR) PMID:34681705; (Larval:Protruding-mouth, RT-PCR) PMID:37887855; 1 more
- jag1b: (Juvenile:Days 45-89, RT-PCR) PMID:17059815; (Segmentation:10-13 somites, RT-PCR) PMID:17059815; 37 more
- fbxo7: (Pharyngula:Prim-5, RNA in situ); (Segmentation:20-25 somites, RNA in situ); 36 more
- tnfa: (Larval:Day 5, RT-PCR) PMID:39753095; (Larval:Day 5, RT-PCR) PMID:41051174; 95 more
- epm2a: (Blastula:Dome, RT-PCR) PMID:34083748; (Blastula:High, RT-PCR) PMID:34083748; 10 more
- kif5ba: (Gastrula:90%-epiboly, RT-PCR) PMID:23684767; (Cleavage:16-cell, RT-PCR) PMID:23684767; 45 more
- pip4p1a: (Larval:Day 4, RT-PCR) PMID:38168055; (Pharyngula:Prim-5, RT-PCR) PMID:38168055; 1 more
- cdkal1 (CDKAL1 threonylcarbamoyladenosine tRNA methylthiotransferase): (Larval:Protruding-mouth, RT-PCR) PMID:26963759; (Larval:Day 5, RT-PCR) PMID:26963759; 1 more
- sb:eu2459: (Gastrula:Shield, RNA in situ); (Blastula:30%-epiboly, RNA in situ); 32 more
- ttc36: (Segmentation:5-9 somites, RNA in situ); (Blastula:128-cell, RNA in situ); 32 more
- alx4b: (Hatching:Long-pec, RT-PCR) PMID:32914578; (Segmentation:10-13 somites, RT-PCR) PMID:32914578; 3 more
- lsm14ab: (Blastula:1k-cell, RNA in situ); (Blastula:Oblong, RNA in situ); 33 more
- mapk12a: (Blastula:Oblong, RT-PCR) PMID:16774848; (Segmentation:14-19 somites, RT-PCR) PMID:16774848; 45 more
- plxna4: (Pharyngula:Prim-5, RT-PCR) PMID:37283310; (Hatching:Long-pec, RT-PCR) PMID:27452696
- dao.1: (Pharyngula:Prim-5, RT-PCR) PMID:25294025; (Larval:Day 5, RT-PCR) PMID:39409826
- pqbp1: (Pharyngula:Prim-15, RNA in situ); (Blastula:256-cell, RNA in situ); 32 more
- ric8b: (Pharyngula:Prim-5, RNA in situ) PMID:18065431
- trim55a: (Hatching:Long-pec, RT-PCR) PMID:31669374; (Larval:Day 5, RT-PCR) PMID:31669374; 6 more
- slc17a6a (solute carrier family 17 member 6a): (Hatching:Long-pec, RT-PCR) PMID:36534563; (Pharyngula:Prim-5, RT-PCR) PMID:22253472
- coasy: (Cleavage:4-cell, RT-PCR) PMID:27892483; (Gastrula:Germ-ring, RT-PCR) PMID:27892483; 37 more
- mettl25b: (Segmentation:5-9 somites, RNA in situ); (Segmentation:20-25 somites, RNA in situ); 32 more
- lhx6a: (Larval:Day 5, RT-PCR) PMID:37009414
- kcnh2a: (Segmentation:10-13 somites, RT-PCR) PMID:20438705; (Gastrula:Bud, RT-PCR) PMID:20438705; 6 more
- asb6: (Gastrula:75%-epiboly, RNA in situ); (Gastrula:90%-epiboly, RNA in situ); 32 more
- il17a/f3: (Adult, RT-PCR) PMID:28365195; (Larval:Day 5, RT-PCR) PMID:35840681; 2 more
- glsa: (Larval:Day 4, RT-PCR) PMID:30199544; (Pharyngula:Prim-5, RT-PCR) PMID:30199544; 1 more
- derl2: (Gastrula:90%-epiboly, RNA in situ); (Cleavage:2-cell, RNA in situ); 32 more
- rps27l: (Larval:Day 5, RNA-seq) PMID:40217412; (Larval:Day 5, RT-PCR) PMID:27588899
- tubb6: (Gastrula:Bud, RNA in situ); (Segmentation:5-9 somites, RNA in situ); 33 more
- ros1: (Blastula:512-cell, expression assay) PMID:23234507; (Cleavage:16-cell, expression assay) PMID:23234507; 27 more
- mccc2: (Gastrula:Germ-ring, RNA in situ); (Segmentation:14-19 somites, RNA in situ); 32 more
- f2rl1.2: (Blastula:Sphere, RNA in situ) PMID:21181945; (Cleavage:8-cell, RNA in situ) PMID:21181945; 4 more
- si:ch211-195b15.7: (Segmentation:26+ somites, RT-PCR) PMID:25139857
- oip5: (Pharyngula:Prim-5, RT-PCR) PMID:19278998
- fitm2: (Larval:Protruding-mouth, RT-PCR) PMID:26963759; (Larval:Days 14-20, RT-PCR) PMID:29448196; 2 more
- sulf2a (sulfatase 2a): (Larval:Protruding-mouth, RT-PCR) PMID:20981828; (Cleavage:4-cell, RT-PCR) PMID:20981828; 6 more
- rtraf: (Gastrula:75%-epiboly, mass spec) PMID:16412219
- fstb: (Hatching:Long-pec, RT-PCR) PMID:29399383
- ppiab: (Adult, RT-PCR) PMID:16709914
- rpf2: (Gastrula:90%-epiboly, RNA in situ); (Gastrula:Bud, RNA in situ); 5 more
- anxa14: (Segmentation:1-4 somites, RNA in situ); (Hatching:Pec-fin, RNA in situ); 32 more
- tmod4: (Larval:Protruding-mouth, western) PMID:25288681
- nipblb: (Pharyngula:Prim-25, RT-PCR) PMID:25255084; (Segmentation:14-19 somites, RNA in situ) PMID:22039349; 5 more
- pla2g4aa: (Pharyngula:Prim-5, RT-PCR) PMID:26644349; (Pharyngula:Prim-15, RT-PCR) PMID:26644349; 13 more
- nlgn3b: (Cleavage:16-cell, RT-PCR) PMID:20034102; (Cleavage:32-cell, RT-PCR) PMID:20034102; 51 more
- grhl1: (Larval:Day 4, RT-PCR) PMID:25896282; (Segmentation:5-9 somites, RNA in situ) PMID:25896282; 19 more
- pnn (pinin, desmosome associated protein): (Segmentation:10-13 somites, RNA in situ) PMID:22527695; (Gastrula:Bud, RNA in situ) PMID:22527695; 1 more
- slc30a8: (Segmentation:26+ somites, RT-PCR) PMID:21596156; (Gastrula:Shield, RT-PCR) PMID:21596156; 21 more
- cers3b: (Segmentation:1-4 somites, RNA in situ) PMID:23203913; (Gastrula:75%-epiboly, RNA in situ) PMID:23203913
- sb:eu396: (Blastula:512-cell, RNA in situ); (Cleavage:16-cell, RNA in situ); 32 more
- med27: (Pharyngula:Prim-5, RNA in situ) PMID:16582438; (Blastula:Sphere, RNA in situ) PMID:16582438; 2 more
- hbae1.2: (Segmentation:20-25 somites, RT-PCR) PMID:28333290; (Pharyngula:Prim-5, RT-PCR) PMID:28333290; 1 more
- stim2a: (Larval:Day 5, RT-PCR) PMID:32455839
- vps39: (Zygote:1-cell, RT-PCR) PMID:18077594; (Pharyngula:Prim-5, RT-PCR) PMID:18077594; 2 more
- tspan18b (tetraspanin 18b): (Pharyngula:Prim-5, RNA in situ) PMID:31097478; (Segmentation:14-19 somites, RNA in situ) PMID:31097478
- rplp0: (Segmentation:14-19 somites, RNA in situ); (Blastula:30%-epiboly, RNA in situ); 12 more
- rnf103: (Blastula:30%-epiboly, RNA in situ); (Blastula:512-cell, RNA in situ); 32 more
- hsd20b2: (Cleavage:16-cell, RT-PCR) PMID:22061621; (Larval:Protruding-mouth, RT-PCR) PMID:22061621; 34 more
- gjb9a: (Pharyngula:Prim-15, RNA in situ); (Gastrula:Germ-ring, RNA in situ); 32 more
- svila: (Adult, RT-PCR) PMID:21575170
- slc12a10.1: (Larval:Day 5, RNA-seq) PMID:40649845
- pdlim3a: (Gastrula:Shield, RNA in situ) PMID:17045553; (Gastrula:Bud, RNA in situ) PMID:17045553; 2 more
- zgc:77614: (Pharyngula:High-pec, RNA in situ); (Pharyngula:Prim-15, RNA in situ); 5 more
- tle3a: (Segmentation:14-19 somites, RNA in situ); (Blastula:1k-cell, RT-PCR) PMID:32702011; 33 more
- zbtb4: (Gastrula:Shield, RT-PCR) PMID:20978132; (Gastrula:75%-epiboly, RNA in situ) PMID:20978132; 8 more
- iqgap3: (Gastrula:Shield, RNA in situ) PMID:26286209; (Segmentation:14-19 somites, RNA in situ) PMID:26286209; 1 more
- prdm1b: (Cleavage:32-cell, RNA in situ) PMID:18231586; (Blastula:Sphere, RNA in situ) PMID:18231586; 11 more
- crhb: (Cleavage:16-cell, RT-PCR) PMID:25154920; (Cleavage:16-cell, RT-PCR) PMID:19366623; 57 more
- grhpra: (Blastula:High, RNA in situ); (Blastula:Dome, RNA in situ); 32 more
- scn8ab: (Larval:Days 7-13, RT-PCR) PMID:34083748; (Larval:Day 4, RT-PCR) PMID:34083748; 4 more
- sinhcaf: (Zygote:1-cell, RNA in situ) PMID:35532311; (Segmentation:14-19 somites, RNA in situ) PMID:35532311; 15 more
- abcg1: (Larval:Protruding-mouth, RT-PCR) PMID:19451134; (Larval:Protruding-mouth, RT-PCR) PMID:35247629
- mgll: (Pharyngula:Prim-5, RT-PCR) PMID:27623930; (Hatching:Long-pec, RT-PCR) PMID:27623930; 15 more
- lonp1: (Larval:Day 6, RT-PCR) PMID:41890904
- pip5k1ab: (Hatching:Long-pec, RT-PCR) PMID:25838181; (Pharyngula:Prim-5, RT-PCR) PMID:25838181; 2 more
- nr2f6a: (Gastrula:50%-epiboly, RNA in situ); (Segmentation:5-9 somites, RNA in situ); 12 more
- chrna7a: (Larval:Day 5, RT-PCR) PMID:32209227
- sec62: (Blastula:High, RNA in situ); (Blastula:1k-cell, RNA in situ); 32 more
- mhc2bl: (Larval:Days 7-13, RT-PCR) PMID:29692779
- zgc:113293: (Cleavage:2-cell, RNA in situ); (Gastrula:Shield, RNA in situ); 32 more
- si:ch211-127l15.7: (Adult, RT-PCR) PMID:27951453
- lhx8a (LIM homeobox 8a): (Larval:Day 5, RT-PCR) PMID:37009414
- myl1: (Larval:Protruding-mouth, mass spec) PMID:18212345; (Larval:Day 4, mass spec) PMID:18212345; 1 more
- or90b2: (Adult, expression assay) PMID:26892307; (Larval:Days 21-29, expression assay) PMID:26892307; 1 more
- cntfr: (Larval:Protruding-mouth, RT-PCR) PMID:17640376; (Pharyngula:Prim-5, RT-PCR) PMID:17640376
- myo1ha: (Zygote:1-cell, RNA in situ) PMID:29986156; (Blastula:Sphere, RNA in situ) PMID:29986156
